Organism: Homo sapiens
Source: CellMarker 2.0
Tissue: Bone
Condition: Osteosarcoma

Marker genes (2):
- MYL1 (myosin light chain 1): experiment (PMID 33303760)
- VWF (von Willebrand factor): experiment (PMID 33303760)

Cell type: Endothelial cell, Bone, Osteosarcoma
Cell Ontology: CL:0000115
Papers: Single-cell RNA landscape of intratumoral heterogeneity and immunosuppressive microenvironment in advanced osteosarcoma. Nature communications 2020 (PMID 33303760)
